Factor: ARID1B (AT-rich interaction domain 1B) (part 2 of 2)
Species: Homo sapiens
Database: GTRD 20.06
Method: at least one ChIP-seq meta-cluster of the factor in the promoter, -1000 to +100 bp from the transcription start site

Bound genes, continued:
HAUS8 HBD HBEGF HBS1L HCFC1-AS1 HCG20 HCG27 HDAC4 HDAC4-AS1 HDAC5 HDAC6 HDDC2 HDHD3 HDIP1 HEATR5B HEBP2 HECTD3 HECTD4 HECW2-AS1 HELB HELQ HELZ HEMGN HEMK2 HEPH
HERC1 HERC2P2 HERC2P9 HES4 HESX1 HEXB HEXIM1 HHEX HHIP HIBADH HID1 HIF1AN HIGD1A HINT2 HISLA HIST1H3C HIVEP3 HJURP HK1 HKDC1 HLA-DMA HLA-E HM13-IT1 HMBS HMG20A
HMGA1 HMGB1P7 HMGCL HMGCS1 HMGN1 HMGN1P32 HMGXB3 HMOX1 HMX3 HNF4A HNF4A-AS1 HNRNPA1 HNRNPA2B1 HNRNPH1 HNRNPLL HNRNPUL2 HNRNPUL2-BSCL2 HOMER2 HOOK2 HP HPD HPN HPS4 HPS5 HROB
HS2ST1 HS6ST1 HSCB HSD11B2 HSD17B11 HSD17B6 HSD3BP2 HSDL2 HSP90AA1 HSP90B1 HSPA8 HSPB2 HSPB2-C11orf52 HSPBP1 HSPD1 HSPE1 HSPE1-MOB4 HSPG2 HTATIP2 HTD2 HTR5A HTRA2 HYAL2 IARS1 IBTK
ICAM5 ICMT ICMT-DT ID1 ID2 ID2-AS1 IDH1 IER3 IER5L IFI16 IFNAR1 IFT122 IFT38 IFT46 IGF1 IGF1R IGF2 IGF2BP3 IGFL2-AS1 IGLV6-57 IGSF23 IGSF8 IK IKBIP IKBKG
IL12A-AS1 IL15RA IL17RA IL18R1 IL18RAP IL1R1 IL1RAP IL2RB IL33R IL4I1 IL6R IL6ST IL6ST-DT IL9R ILF3 ILF3-DT ILKAP IMMT IMP4 IMPA1 ING1 ING2 ING2-DT INHA INO80B
INO80B-WBP1 INO80C INPP5B INSR INTS1 INTS10 INTS11 INTS12 INTS13 INTS5 INTS7 IPO13 IPO4 IPO5 IPO8 IPO9-AS1 IQCE IQCF2 IQCN IQGAP2 IQSEC3 IQUB IRF2BP1 IRF2BP2 IRF6
IRF9 IRGQ IRX4 ISCU ISG15 ISG20 ISLR2 IST1 ISY1 ISY1-RAB43 ITFG2 ITFG2-AS1 ITGA2B ITGA7 ITGAD ITGAE ITGAX ITGB1BP2 ITGB8 ITIH4 ITM2A ITPKA ITPR1 ITSN1 JADE1
JAG2 JAK2 JAKMIP3 JAML JARID2 JARID2-AS1 JMJD1C JMJD1C-AS1 JMJD4 JMY JOSD1 JOSD2 JPX JSRP1 JTB JTB-DT JUNB JUP KALRN KANK1 KANK2 KANSL1 KANSL3 KAT14 KAT5
KAT6A KAT7 KATNA1 KAZN KBTBD2 KBTBD3 KBTBD4 KBTBD8 KCND2 KCNH2 KCNIP2 KCNK1 KCNQ4 KCNRG KCP KCTD10 KCTD2 KCTD21 KCTD3 KCTD5 KCTD9 KDM1A KDM2B KDM3A KDM4A
KDM5A KDM5C KEAP1 KEL KHDRBS1 KHDRBS3 KIAA0513 KIAA0930 KIAA1191 KIAA1586 KIAA1958 KICS2 KIDINS220 KIF13B KIF9 KIFC3 KIR3DL2 KIRREL2 KLF13 KLF6 KLHDC2 KLHDC8A KLHDC8B KLHDC9 KLHL12
KLHL18 KLHL22 KLHL6 KLK10 KLKP1 KLLN KLRK1-AS1 KMT2E KMT5A KMT5C KNG1 KNOP1 KNTC1 KPNA1 KPNA5 KPNA7 KPNB1 KPNB1-DT KRABD3 KRR1 KRT18 KRT5 KRT77 KRT8 KRTAP2-4
KRTCAP3 KSR1 KXD1 KYAT1 KYAT3 L2HGDH L3MBTL1 LACTB LACTB2 LACTB2-AS1 LAMB3 LAMB4 LAMC1 LAMP1 LAMTOR1 LAMTOR2 LAMTOR5 LAMTOR5-AS1 LANCL2 LAPTM4A LARP4 LARS1 LASP1 LCA5L LCAT
LCK LCOR LCP1 LDLRAP1 LETM2 LETMD1 LFNG LGALS2 LGALS3 LGR4 LGR6 LHFPL2 LIFR LIG4 LIMCH1 LIMS1 LIN28B LIN52 LIN54 LINC00261 LINC00278 LINC00467 LINC00520 LINC00607 LINC00667
LINC00680 LINC00690 LINC00710 LINC00869 LINC00881 LINC00957 LINC00996 LINC01124 LINC01128 LINC01132 LINC01215 LINC01227 LINC01270 LINC01271 LINC01275 LINC01293 LINC01300 LINC01332 LINC01353 LINC01398 LINC01409 LINC01433 LINC01484 LINC01562 LINC01569
LINC01623 LINC01629 LINC01679 LINC01775 LINC01778 LINC01825 LINC01843 LINC01852 LINC01876 LINC01909 LINC01929 LINC02043 LINC02072 LINC02243 LINC02266 LINC02268 LINC02274 LINC02577 LINC02608 LINC02615 LINC02684 LINC02709 LINC02728 LINC02766 LINC02772
LINC02777 LINC02831 LINC02843 LINC02882 LINC03011 LINC03023 LINC03100 LINS1 LIPT2-AS1 LITAF LIX1L-AS1 LLGL2 LMAN1L LMBR1 LMBRD1 LMF1 LMNA LMNB2 LMO2 LMO7 LNC-LBCS LNPEP LNPK LOC100129344 LOC100287148
LOC100288637 LOC100289230 LOC100418723 LOC100505942 LOC100506235 LOC100507053 LOC100631243 LOC101927413 LOC101927609 LOC101927702 LOC101927793 LOC101928748 LOC101928894 LOC101929566 LOC101929609 LOC101929657 LOC102546299 LOC105369187 LOC105369885 LOC105369908 LOC105370047 LOC105370532 LOC105371508 LOC105371856 LOC105372430
LOC105372480 LOC105372738 LOC105373418 LOC105373496 LOC105373888 LOC105374042 LOC105376892 LOC105376944 LOC105379311 LOC105379327 LOC107984948 LOC107985433 LOC122455340 LOC124900179 LOC124900212 LOC124900237 LOC124900297 LOC124900414 LOC124900476 LOC124901409 LOC124902280 LOC124902333 LOC124902629 LOC124903037 LOC124904039
LOC124904478 LOC124904631 LOC124904634 LOC124904687 LOC124906194 LOC124906346 LOC124906348 LOC124906712 LOC127814295 LOC284788 LOC317727 LOC388282 LOC390332 LOC93429 LONP1 LONRF1 LONRF3 LOXL3 LPCAT4 LPGAT1 LPGAT1-AS1 LPIN2 LPXN LRATD1 LRBA
LRMDA LRP11 LRP11-AS1 LRP3 LRP5 LRP6 LRPPRC LRR1 LRRC1 LRRC27 LRRC37A3 LRRC41 LRRC45 LRRC4B LRRC51 LRRC63 LRRC8A LRRC8E LRRC9 LRRCC1 LSM14A LSM2 LSM5 LSMEM1 LSP1
LSR LTAP1 LTBP1 LTBP4 LTF LTO1 LTV1 LUC7L3 LUCAT1 LY6S-AS1 LYL1 LYN LYNX1 LYPLA1 LYPLA2 LYSET LYST LZTFL1 LZTR1 LZTS3 MAB21L3 MACF1 MACIR MACO1 MAD1L1
MAD2L1 MAD2L1BP MAD2L2 MADCAM1 MAF1 MAFG MAFK MAG MAGI1 MAGOH MAGOH-DT MAJIN MAK MAK16 MALAT1 MAN1A1 MAN2A2 MAOA MAP1LC3B MAP2K2 MAP3K13 MAP3K4 MAP3K6 MAP3K7 MAP3K7CL
MAP3K8 MAP4 MAP7D1 MAPK1 MAPK10 MAPK13 MAPK8IP1 MAPK8IP3 MAPKAPK3 MAPKBP1 MARCHF2 MARCHF4 MARCHF6 MARCHF6-DT MARCHF7 MARCKSL1 MARK4 MARS1 MAST2 MAST3 MAST4 MAU2 MBD4 MBD5 MBD6
MBIP MBL1P MBNL1 MBNL1-AS1 MBOAT4 MBOAT7 MCAM MCCC2 MCF2L2 MCF2L2P1 MCFD2 MCM7 MCM8-AS1 MCM9 MCOLN1 MCRIP2 MCUR1 MDGA1 MDK MEAK7 MECOM MECR MED15 MED23 MED25
MED26 MED29 MED31 MEF2A MEF2C MEF2C-AS1 MEGF11 MEIG1 MEIOB MEIS2 MEMO1 MEN1 MESD MET METAP1 Metazoa_SRP METTL1 METTL14 METTL14-DT METTL15 METTL17 METTL25 METTL9 MFN2 MFSD1
MFSD6 MFSD8 MGAT1 MGAT5 MGME1 MGRN1 MGST3 MIB2 MICAL2 MICALL2 MICU2 MIDN MIEF1 MINCR MINDY2 MIPOL1 MIR1183 MIR1205 MIR1208 MIR1265 MIR1273C MIR1284 MIR1302-3 MIR130AHG MIR1470
MIR1538 MIR155HG MIR184 MIR194-1 MIR205HG MIR223HG MIR22HG MIR30B MIR3116-2 MIR3124 MIR3125 MIR3163 MIR3181 MIR3613 MIR3681HG MIR3926-2 MIR3929 MIR3945HG MIR4252 MIR4422HG MIR4435-2HG MIR4437 MIR4449 MIR4470 MIR4638
MIR4659B MIR4690 MIR4692 MIR4703 MIR4706 MIR4729 MIR4736 MIR4757 MIR4766 MIR5188 MIR5189 MIR548AW MIR5588 MIR5696 MIR659 MIR6860 MIR7158 MIR762HG MIR7849 MIR7854 MIR7973-2 MITD1 MIX23 MKLN1 MKNK2
MKRN2 MLANA MLEC MLF2 MLH1 MLX MMAB MMADHC-DT MMD MMP15 MMRN2 MMUT MNT MOB1A MOGAT3 MON1A MOV10 MPC2 MPDU1 MPDU1-AS1 MPI MPND MPPE1 MRAP MRM1
MRNIP MRNIP-DT MRO MRPL1 MRPL11 MRPL13 MRPL20 MRPL27 MRPL30 MRPL42 MRPL43 MRPL44 MRPL46 MRPL48 MRPL51 MRPS17 MRPS18C MRPS31 MRPS31P5 MRPS7 MRS2 MRTFA MS4A3 MS4A6A MSANTD2
MSANTD2-AS1 MSANTD3 MSH6 MSI2 MSL2 MSL3 MSLNL MSRB1 MST1 MTA2 MTBP MTCH1 MTCP1 MTDH MTG1 MTG2 MTHFD2 MTMR10 MTMR14 MTMR4 MTND5P33 MTOR MTSS1 MTURN MUC19
MUL1 MVK MVP MXD1 MXI1 MXRA7 MYADM MYB MYBL2 MYC MYCBP MYCBP2 MYCL MYEOV MYG1 MYH9 MYL11 MYL12-AS1 MYL12A MYL12B MYL4 MYL6 MYL6B-AS1 MYLIP MYLK
MYNN MYO15B MYO19 MYO1B MYO1C MYO1H MYO3B-AS1 MYO5B MYO9B MYSM1 MZF1 MZT2A NAA16 NAA20 NAA25 NAA30 NAA35 NADK NADSYN1 NAF1 NAIF1 NAP1L5 NAPA NAPEPLD NAPG
NAPRT NAPSA NASP NAT9 NAV1 NBPF11 NBPF12 NBPF15 NBR1 NCAPD2 NCAPD3 NCAPG2 NCKAP1 NCKAP1L NCOA4 NCOA5 NCOA7 NDC1 NDRG2 NDRG3 NDST2 NDUFA2 NDUFA5P3 NDUFA6-DT NDUFA8P1
NDUFAF1 NDUFB5 NDUFB7 NDUFC2 NDUFC2-KCTD14 NDUFS2 NDUFS3 NDUFS5 NDUFS7 NDUFS8 NEAT1 NECAB2 NEDD4L NEIL1 NEK5 NEK6 NEK8 NELFA NELFB NELFCD NEMF NES NET1 NEURL2 NF1
NFAT5 NFATC2 NFATC3 NFE2 NFE2L2 NFE4 NFIA NFIX NFKB2 NFKBIA NFKBIB NFKBIE NFYA NFYC NGEF NHERF2 NIBAN1 NIPA2 NIPSNAP1 NISCH NKAPD1 NLK NLRP1 NLRP2 NLRP7
NMD3 NME1 NME1-NME2 NME6 NMT2 NNMT NOB1 NOD2 NOL11 NOL4L NOM1 NONO NOP16 NOP53-AS1 NOP56 NOSIP NOTCH2NLA NOTCH2P1 NOX1 NPC1 NPC1L1 NPPA-AS1 NPRL3 NPTN NPW
NQO2 NQO2-AS1 NR0B2 NR1D1 NR1D2 NR1H2 NR2C2 NR2F2 NR2F6 NR5A2 NR6A1 NRBP1 NRG4 NRL NSD2 NSFL1C NSG1 NSL1 NSMAF NSMCE2 NSMF NT5DC2 NT5DC3 NT5DC4 NUBP1
NUCB1 NUCB1-AS1 NUDT16 NUDT16-DT NUDT18 NUDT3 NUF2 NUP37 NUP54 NUP58 NUP93 NUTF2 NUTM1 NXN NXPH3 NYAP1 OARD1 OAS2 OAT OAZ1 OBSL1 ODAD1 ODC1 ODR4 OFD1
OGT OPTN OR10AE3P OR2Q1P OR4G3P OR4K17 OR55B1P ORMDL3 OSBP2 OSBPL11 OSBPL8 OSBPL9 OSER1 OSER1-DT OSGEP OSGEPL1 OSGIN2 OTUD1 OTUD7B OXNAD1 P2RX6 P2RY2 P4HB P4HTM PABPN1
PACS1 PACSIN1 PACSIN2 PADI4 PAFAH2 PAH PAIP2 PAK1 PALD1 PALM3 PALS2 PAOX PAPOLG PAPSS2 PAQR4 PAQR5 PARD6B PARGP1 PARN PARP2 PARP3 PARP6 PARPBP PAX8 PAX8-AS1
PBRM1 PBX1 PBX1-AS1 PBX2 PCBP1 PCBP1-AS1 PCBP2 PCBP4 PCCA PCCB PCGF3 PCGF5 PCID2 PCIF1 PCK1 PCLAF PCMTD1 PCNT PCOLCE PCOLCE-AS1 PCSK4 PCSK7 PCYOX1L PDAP1 PDCD10
PDCD2 PDE4A PDE4C PDE6D PDGFB PDGFRB PDHX PDIA5 PDK3 PDLIM2 PDPK1 PDS5A PDXDC1 PDXK PEAK1 PEBP1 PELI1 PELI3 PEMT PES1 PET117 PEX1 PEX39 PFDN4 PFKM
PFN4 PGAP1 PGBD2 PGBD4 PGC PGD PGK1 PGM5P2 PGRMC2 PHACTR2 PHACTR4 PHAF1 PHC2 PHC3 PHF14 PHF19 PHF20 PHF21A PHF23 PHF3 PHF5A PHGR1 PHLDB1 PHLDB3 PHLPP1
PI16 PICALM PIGL PIGN PIGP PIGQ PIGW PIGX PIH1D2 PIK3AP1 PIK3C2B PIK3R1 PIK3R2 PIK3R3 PIKFYVE PIM1 PIP4P1 PIPOX PISD PITX1 PIWIL2 PJA2 PJVK PKD1L2 PKDCC
PKM PKMYT1 PKN1 PLA2G1B PLA2G6 PLAAT3 PLAAT5 PLAGL1 PLAT PLAUR PLCB2 PLCD1 PLCD3 PLCXD1 PLEKHA8 PLEKHB2 PLEKHG2 PLEKHJ1 PLEKHM1 PLEKHO2 PLIN3 PLIN5 PLK5 PLOD1 PLOD2
PLS1 PLSCR1 PLSCR2 PLVAP PLXDC1 PLXND1 PMCH PMS2 PMS2P4 PMVK PNCK PNISR PNKD PNKP PNMT PNPLA1 PNPLA8 POFUT2 POGLUT1 POGLUT3 POLDIP2 POLG POLG-DT POLL POLM
POLR1A POLR1B POLR1G POLR2C POLR2J POLR2J3-UPK3BL2 POLR3C POMT2 POMZP3 POP4 POR POU2AF3 POU3F2 POU6F2 PPA1 PPA2 PPARA PPARD PPARGC1A PPBP PPFIA3 PPFIA4 PPFIBP1 PPFIBP2 PPHLN1
PPIA PPM1A PPM1B PPM1D PPM1F PPM1H PPM1N PPOX PPP1R12B PPP1R12C PPP1R13L PPP1R15A PPP1R1B PPP1R35 PPP1R37 PPP1R3F PPP1R42 PPP1R8 PPP1R9A PPP2R2A PPP2R3B PPP2R5A PPP2R5C PPP2R5CP PPP3CB-AS1
PPP4R3A PPP5C PPP6R1 PPP6R3 PPT2 PPT2-EGFL8 PPTC7 PRC1 PRCC PRDM10 PRDX5 PREB PRECSIT PREP PRG2 PRIM1 PRKAB1 PRKAB1-AS1 PRKAR1A PRKCE PRKCH PRKCI PRKCSH PRKD1 PRKD2
PRKRA PRMT3 PRNP PROCR PRPF31 PRPF40A PRPF6 PRPSAP1 PRR11 PRR36 PRR5 PRR5L PRRC1 PRRG2 PRRT1 PRSS2 PRSS23 PRSS27 PRSS3 PRSS36 PRSS3P1 PRXL2C PSD4 PSIP1 PSMB3
PSMB5 PSMB6 PSMB7 PSMC6 PSMD1 PSMD14 PSMD14-DT PSMD7 PSMD7-DT PSMD9 PSME2 PSMF1 PSORS1C1 PSPC1 PSPH PSTK PTCH1 PTDSS2 PTEN PTER PTGFRN PTHLH PTMS PTP4A1 PTP4A2
PTPA PTPDC1 PTPN12 PTPN18 PTPN2 PTPN23 PTPN4 PTPRA PTPRF PTPRG PTPRK PTPRS PTRHD1 PUM1 PUM2 PURB PUSL1 PVALEF PYCR2 PYCR3 PYGM PYGO2 QARS1 QKI QTGAL
QTRT2 R3HDM2 R3HDM2-DT RAB11A RAB11FIP1 RAB11FIP2 RAB11FIP3 RAB12 RAB1A RAB30 RAB33B RAB33B-AS1 RAB35 RAB35-AS1 RAB37 RAB3GAP2 RAB3IL1 RAB5B RAB5IF RABEP2 RABGAP1L RAC3 RACK1 RAD17 RAD51AP2
RAD52 RAD9A RADIL RAF1 RAG1 RAI14 RALB RAMAC RAMP2 RAMP2-AS1 RAN RANBP1 RAP2A RAPGEF3 RAPH1 RASAL1 RASGRP3 RASIP1 RASSF4 RASSF5 RB1 RB1-DT RBAK-RBAKDN RBBP5 RBBP7
RBFA RBKS RBM27 RBM27-POU4F3 RBM28 RBM38 RBM39 RBM48 RBM4B RBM6 RBM8A RBMS1 RBMXL1 RBP4 RBX1 RC3H2 RCAN3 RCBTB2 RCC1L RCCD1 RCSD1 RDH10-AS1 REEP5 REEP6 RELCH
RELL1 RELN RERE RETREG2 RFC5 RFESD RFFL RFKP2 RFT1 RFX1 RGCC RGL2 RGS5 RHBDD1 RHCE RHD RHEB RHOB RHOBTB3 RHOC RHOQ RHOT1 RHPN2 RIC1 RIC8B
RICTOR RIMBP3 RIMBP3B RIMOC1 RIMS3 RIPOR3 RLIG1 RMC1 RMDN2 RMDN3 RMI2 RMP24 RN7SK RN7SKP123 RN7SKP192 RN7SKP226 RN7SKP241 RN7SKP4 RN7SL198P RN7SL2 RN7SL251P RN7SL30P RN7SL36P RN7SL413P RN7SL443P
RN7SL446P RN7SL519P RN7SL555P RN7SL672P RN7SL688P RN7SL75P RNA5S12 RNA5S17 RNA5SP146 RNA5SP243 RNA5SP324 RNA5SP395 RNA5SP493 RNA5SP89 RNA5SP96 RND2 RNF103 RNF11 RNF111 RNF115 RNF123 RNF125 RNF145 RNF149 RNF157
RNF166 RNF167 RNF168 RNF183 RNF186 RNF19A RNF207 RNF214 RNF216P1 RNF220 RNF31 RNF38 RNF43 RNF44 RNF5 RNGTT RNPEP RNPEPL1 RNPS1 RNU1-155P RNU1-16P RNU1-19P RNU1-78P RNU2-52P RNU2-6P
RNU4-2 RNU4-28P RNU4-59P RNU4-92P RNU5A-8P RNU5D-1 RNU5F-7P RNU6-1039P RNU6-1059P RNU6-1068P RNU6-1216P RNU6-1219P RNU6-169P RNU6-218P RNU6-327P RNU6-55P RNU6-599P RNU6-672P RNU6-678P RNU6-700P RNU6-800P RNU6ATAC RNU6ATAC32P RNU7-124P RNU7-27P
RNU7-55P RNVU1-19 RNVU1-2 RNVU1-28 RNY1P9 RNY3P11 RNY4P10 RO60 ROCK2 ROR2 RPA3 RPAP1 RPAP3 RPH3AL RPL13A RPL13AP27 RPL17 RPL17-C18orf32 RPL17P41 RPL19 RPL21P7 RPL21P92 RPL22 RPL23AP65 RPL23AP77
RPL23AP79 RPL28 RPL29 RPL30P12 RPL31P58 RPL36 RPL37A RPL37A-DT RPL38 RPL4 RPL5 RPL6 RPL6P25 RPL7AP83 RPLP1 RPLP2P4 RPP14 RPP21 RPPH1 RPRD1B RPS15AP29 RPS16 RPS17P6 RPS18P3 RPS19
RPS20 RPS26 RPS27 RPS27A RPS27L RPS29 RPS2P36 RPS2P37 RPS2P6 RPS6KA4 RPS6KA5 RPS6KB2 RPS7 RPSAP28 RPTOR RPUSD1 RRAGC-DT RRBP1 RREB1 RRN3P3 RRP7A RRP9 RRS1 RRS1-DT RSPH4A
RSRC1 RSRC2 RSRP1 RTCA RTKN RTN2 RTTN RUNDC3A RUNX1T1 RUSC1 RUSC1-AS1 RUSF1 RUSF1-DT RUVBL1 RXRA RXRB RYK S100A11 S100A2 S100A4 S100Z SAA4 SACK1A SACK1F SACK1G
SACM1L SAMD10 SAMD13 SAMD4A SAMD8 SAMM50 SAMSN1 SAMSN1-AS1 SAP130 SAP18P3 SASH1 SAT2 SATB2 SAV1 SAXO5 SAYSD1 SBF2 SBF2-AS1 SBNO2 SCAANT1 SCAF11 SCAMP1-AS1 SCAP SCARB1 SCAT2
SCCPDH SCFD1 SCGB1C1 SCMH1 SCN4B SCRT2 SCUBE1-AS1 SDCBP SDE2 SDK2 SDSL SEC14L1 SEC14L2 SEC14L4 SEC16A SEC22C SEC23A SEC24A SEC24D SEC61A1 SEC61A2 SEC62 SECISBP2L SEH1L SELENBP1
SELENOF SELENOH SELENOP SEMA4B SEMA6A SENP3 SEPTIN4-AS1 SEPTIN7 SEPTIN7-DT SEPTIN7P13 SEPTIN8 SEPTIN9 SERF2 SERPINA7 SERPINB1 SERPINB6 SERPINC1 SERPINE1 SERPINI1 SERTAD2 SET SETD4 SETD5 SETD9 SETDB1
SF3A2 SF3A3 SF3B6 SFI1 SFN SFPQ SFRP4 SFRP5 SFXN2 SFXN3 SFXN5 SGIP1 SGMS1 SGPL1 SH2B1 SH2D5 SH3BGR SH3BGRL2 SH3BP5-AS1 SH3BP5L SH3D19 SH3GL3 SH3GLB1 SH3PXD2A SH3PXD2B
SH3TC1 SHARPIN SHBG SHD SHLD2 SHPRH SHTN1 SIGLECL1 SIK3 SIN3A SIN3B SINHCAF SIPA1L1 SIRPB3P SIRPG-AS1 SIRT1 SIRT2 SIX5 SKA1 SKA2 SKI SKIC8 SLAMF6 SLC10A4 SLC12A5-AS1
SLC12A6 SLC12A8 SLC14A1 SLC16A1 SLC16A3 SLC16A5 SLC17A2 SLC18A2-AS1 SLC18B1 SLC19A2 SLC1A4 SLC20A1 SLC22A11 SLC22A13 SLC22A23 SLC22A4 SLC22A5 SLC22A9 SLC23A1 SLC25A11 SLC25A12 SLC25A16 SLC25A18 SLC25A19 SLC25A20
SLC25A23 SLC25A25 SLC25A28 SLC25A32 SLC25A33 SLC25A35 SLC25A37 SLC25A40 SLC25A42 SLC25A46 SLC25A51 SLC25A53 SLC25A6 SLC26A10P SLC26A11 SLC26A4 SLC26A8 SLC27A3 SLC27A4 SLC29A1 SLC2A1 SLC2A14 SLC2A4RG SLC2A8 SLC2A9
SLC35B1 SLC35D4 SLC35F5 SLC35G1 SLC35H1 SLC36A1 SLC37A3 SLC37A4 SLC38A1 SLC38A2 SLC38A2-AS1 SLC38A5 SLC38A6 SLC38A7 SLC39A11 SLC39A3 SLC39A4 SLC39A7 SLC3A2 SLC40A1 SLC41A1 SLC41A2 SLC41A3 SLC41A3-AS1 SLC43A1
SLC43A2 SLC45A4 SLC48A1 SLC49A3 SLC4A11 SLC4A8 SLC4A8-AS1 SLC4A9 SLC50A1 SLC51B SLC60A1 SLC66A2 SLC67A1 SLC67A2 SLC6A12 SLC6A4 SLC6A6 SLC7A8 SLC8A2 SLC9A1 SLC9A5 SLC9B1 SLCO1A2 SLCO2B1 SLFN12
SLIRP-OT1 SMAD2 SMAD3 SMAD5 SMAD7 SMAP2 SMARCA2 SMARCD3 SMC2 SMCHD1 SMCO1 SMCO4 SMG1 SMG1P1 SMG6 SMG7 SMG7-AS1 SMIM10 SMIM2-AS1 SMLR1 SMTN SMUG1 SMYD2 SMYD3 SNAP47
SNAPC2 SND1 SND1-IT1 SNHG11 SNHG29 SNORA11B SNORA16B SNORA26 SNORA58B SNORC SNORD118 SNORD12 SNORD3J SNORD54 SNORD58B SNORD95 SNORD96B SNPH SNRNP48 SNRNP70 SNRPB SNTB1 SNX1 SNX15 SNX19
SNX21 SNX22 SNX5 SNX8 SORBS1 SORD2P SORT1 SOS1 SOST SOX6 SOX8 SP100 SP140L SP5 SP7 SP8 SPAG17 SPAG4 SPAG8 SPATA12 SPATS2 SPATS2L SPDYC SPEG SPG11
SPHK1 SPINK4 SPINT2 SPMAP2L SPMIP8 SPNS1 SPOP SPOPL SPPL2A SPPL3 SPRED1 SPRED2 SPRR2D SPRYD3 SPRYD7 SPTAN1 SPTB SPTBN4 SPTSSA SQSTM1 SRBD1 SRCAP SRD5A3-AS1 SREBF2 SREK1
SRFBP1 SRGAP2 SRGAP3 SRP68 SRP72P2 SRP9 SRR SRRD SRRM2 SRRM2-AS1 SRRM5 SRRT SRSF10 SRSF7 SRXN1 SS18 SS18L2 SSBP1 SSBP3 SSBP4 SSC5D SSMEM1 SSPOP SSR1 SSR2
SSR4P1 SSTR3 SSU72 SSU72-AS1 SSUH2 SSX2IP ST13 ST14 ST18 ST3GAL4 ST3GAL5 ST6GAL1 ST6GALNAC1 ST6GALNAC4 ST7-AS1 ST7-OT4 STAG1 STAG1-DT STAG3L3 STAG3L4 STAG3L5P STAM2 STAP1 STAP2 STAR
STARD10 STARD13-AS STARD4 STAT1 STAT4-AS1 STAT6 STAU1 STAU2 STC2 STEAP3 STIM2 STIM2-AS1 STING1 STK10 STK17A STK17B STK26 STK3 STK35 STK36 STK4 STK4-DT STOML1 STPG1 STRA6
STRADA STRAP STRN STRN3 STT3A STT3A-AS1 STX10 STX16 STX16-NPEPL1 STX18 STX18-AS1 STX1A STX3 STX5 STX5-DT STX6 STX7 STXBP2 STXBP3 STXBP5 STXBP5-AS1 SUB1 SUCLG2 SUCLG2-DT SUGP1
SULT1A2 SULT2B1 SUMO1 SUN2 SUPT5H SUV39H2 SUZ12 SWSAP1 SYCP2 SYNCRIP SYNGAP1 SYNGR2 SYNGR3 SYNJ1 SYNPO SYNPO2L-AS1 SYNRG SYPL1 SYT12 SYT7 SYT8 SYTL5 SYVN1 SZT2 TAB2
TACC1 TACR1-AS1 TADA1 TADA2B TAF1 TAF10 TAF2 TAF3 TAF6 TAF9 TAF9B TAFA2 TAGLN2 TAL1 TANC1 TANGO2 TAOK3 TARBP1 TARS1 TASOR2 TAT-AS1 TATDN3 TAX1BP3 TBC1D1 TBC1D10B
TBC1D16 TBC1D17 TBC1D19 TBC1D22A TBC1D22B TBC1D4 TBC1D5 TBCCD1 TBCD TBCK TBL1X TBL1XR1 TBPL1 TBX1 TBX4 TBX6 TCAF1 TCAIM TCEA1 TCF7 TCF7L2 TCHP TCIRG1 TCP11L1 TCP11L2
TCTN1 TDH TDP2 TDRD7 TDRG1 TDRKH TEC TECPR1 TECPR2 TEDC1 TEN1-CDK3 TENT4A TEPSIN TERF1 TF TFAP4 TFB2M TFCP2 TFDP2 TFE3 TFIP11 TFIP11-DT TFPT TFR2 TFRC
TGFB1 TGFB2 TGFBR1 TGFBR3 TGIF1 TGILR TGOLN2 THADA THAP2 THAP5 THBS2 THEM4 THEM6 THG1L THOC7 THRAP3 THUMPD1 THUMPD3 TIA1 TIAL1 TIGAR TIMM21 TIMM23 TIMM44 TIMP1
TIMP2 TIPARP TIPE1 TIRAP TJP1 TJP3 TK2 TKFC TLCD1 TLCD3B TLE2 TLE6 TLK2 TM2D1 TM2D2 TM2D3 TM4SF4 TM9SF4 TMA7B TMBIM1 TMBIM6 TMC4 TMC5-AS1 TMC6 TMCC2
TMCC3 TMCO6 TMED1 TMEM102 TMEM108 TMEM114 TMEM116 TMEM120B TMEM123 TMEM135 TMEM138 TMEM144 TMEM14A TMEM14B TMEM150B TMEM156 TMEM164 TMEM167A TMEM170B TMEM18 TMEM18-DT TMEM182 TMEM185B TMEM191A TMEM209
TMEM217 TMEM222 TMEM232 TMEM233 TMEM234 TMEM238 TMEM248 TMEM255B TMEM260 TMEM266 TMEM35B TMEM39A TMEM44 TMEM50A TMEM51 TMEM59 TMEM62 TMEM63B TMEM64 TMEM69 TMEM70 TMEM87A TMEM87B TMEM8B TMEM9
TMEM91 TMEM94 TMIGD3 TMOD3 TMPPE TMPRSS11F TMPRSS12 TMPRSS3 TMPRSS4 TMPRSS9 TMSB10 TMT1B TNFAIP3 TNFRSF10B TNFRSF14 TNFRSF19 TNFRSF1A TNFRSF21 TNFSF12 TNFSF12-TNFSF13 TNFSF13 TNIP1 TNK2 TNPO1 TNPO2
TNPO3 TNRC18 TNRC6B TNS1 TOB1 TOB1-AS1 TOE1 TOLLIP TOLLIP-DT TOMM40 TOMM5 TOP1MT TOP2A TOP3B TOPBP1 TOR1A TOR1AIP1 TP53I3 TP53INP1 TP53TG1 TP73 TPH2 TPI1P2 TPM3 TPMT
TPP2 TPR TPRKB TPT1 TPX2 TRAF2 TRAF6 TRAJ23 TRAJ7 TRAK2 TRAM1 TRAPPC2 TRAPPC3 TRAPPC8 TRAPPC9 TRCR1 TRDMT1 TREML2 TRGV7 TRIB1 TRIM22 TRIM27 TRIM29 TRIM32 TRIM33
TRIM37 TRIM41 TRIM47 TRIM8 TRIP12 TRIP4 TRIR TRMO TRMT10B TRMT112 TRMT13 TRMT2A TRMT5 TRMT61B TRPC4AP TRPC6P3 TRPS1 TRPV2 TRPV4 TRUB2 TSC1 TSC22D4 TSEN34 TSHZ1 TSKU
TSKU-AS1 TSLP TSPAN1 TSPAN14 TSPAN16 TSPAN4 TSPAN5 TSSC2 TST TSTD3 TTC13 TTC21B TTC23 TTC3 TTC41P TTC5 TTC7A TTC7B TTC9C TTI2 TTLL4 TTYH1 TUBA1A TUBA1B TUBA1C
TUBA3FP TUBB3 TUBG2 TUBGCP3 TUT1 TVP23A TVP23B TWF2 TWF2-DT TWNK TXN TXNDC11 TXNDC12 TXNDC2 TXNL4A TYW3 U2AF2 U2SURP U2SURP-AS1 U47924.1 U62317.1 UAP1 UBA5 UBA7 UBAC2
UBAC2-AS1 UBAP2L UBASH3A UBB UBC UBE2B UBE2D3 UBE2G1 UBE2H UBE2I UBE2L3 UBE2M UBE2O UBE2Q2P12 UBE2Q2P13 UBE2Q2P7 UBE2V1 UBE2W UBE2Z UBE3B UBE3D UBFD1 UBN2 UBOX5 UBQLN1
UBQLN1-AS1 UBQLN4 UBR3 UBR4 UBR5 UBTD2 UBXN8 UCA1 UCHL5 UCKL1 UCP2 UGGT1 UGT2A3 ULK1 ULK4 UMAD1 UNC13B UNC13D UNC93A UNK UNKL UPF3A UPP2 UQCC4 UQCC5
UQCC6 UQCR11 UROD UROS USO1 USP10 USP12 USP14 USP15 USP2 USP20 USP22 USP24 USP3 USP34 USP34-DT USP35 USP36 USP37 USP40 USP45 USP49 USP53 USP6NL USP8
USP9X UTP14C UTP15 VAC14 VAMP2 VAPA VARS1 VARS2 VASP VCL VCP VCPIP1 VDAC1P13 VDAC2 VEGFA VEPH1 VEZT VGF VILL VLDLR-AS1 VMA12 VMA22 VMP1 VOPP1 VPS13D
VPS26B VPS37D VPS45 VPS51 VRK2 VRK3 VSNL1 VTA1 VTRNA1-2 VWA8 VWA8-AS1 WARS1 WARS2-AS1 WASF2 WASL WASL-DT WBP2 WBP4 WDPCP WDR1 WDR12 WDR18 WDR20 WDR25 WDR31
WDR33 WDR36 WDR48 WDR53 WDR5B WDR5B-DT WDR62 WDR77 WDR81 WDR89 WEE2-AS1 WHR1 WIPI2 WNK4 WNT3 WRAP53 WT1 WT1-AS WWC2-AS1 WWOX WWTR1 XKR9 XPNPEP3 XPO6 XPO7
XPOT XRCC2 XRCC4 XXYLT1 XXYLT1-AS2 XYLB YAP1 YIF1A YIF1B YJU2 YJU2B YPEL2 YPEL3 YPEL4 YPEL5 YTHDC1 YTHDC2 YTHDF1 YTHDF3 YWHAB YWHAZ Y_RNA Z73495.1 Z82244.2 Z93930.2
Z99572.1 ZBED8 ZBTB1 ZBTB17 ZBTB18 ZBTB22 ZBTB25 ZBTB35 ZBTB37 ZBTB42 ZBTB48 ZBTB5 ZBTB7B ZC2HC1C ZC3H12A ZC3H12D ZC3H18 ZC3H6 ZC3H7A ZC4H2 ZCCHC24 ZCCHC7 ZCRB1 ZDHHC11 ZDHHC14
ZDHHC5 ZDHHC7 ZDHHC8BP ZEB2 ZFAND2A ZFAND2A-DT ZFAND3 ZFAND3-DT ZFP1 ZFP14 ZFP36 ZFP36L1 ZFP69 ZFP69B ZFP91 ZFPM1 ZFPM1-AS1 ZFR ZFYVE21 ZFYVE27 ZHX3 ZKSCAN2 ZKSCAN4 ZKSCAN8P2 ZMIZ1
ZMIZ1-AS1 ZMIZ2 ZMPSTE24 ZMYM2 ZMYM5 ZMYND10 ZNF10 ZNF146 ZNF148 ZNF165 ZNF17 ZNF175 ZNF19 ZNF2 ZNF200 ZNF202 ZNF213-AS1 ZNF219 ZNF230 ZNF230-DT ZNF251 ZNF271P ZNF280A ZNF292 ZNF320
ZNF324 ZNF331 ZNF334 ZNF335 ZNF354A ZNF385B ZNF395 ZNF396 ZNF408 ZNF410 ZNF414 ZNF428 ZNF431 ZNF440 ZNF444 ZNF451 ZNF510 ZNF514 ZNF521 ZNF524 ZNF555 ZNF561 ZNF561-AS1 ZNF564 ZNF565
ZNF57 ZNF576 ZNF581 ZNF596 ZNF598 ZNF608 ZNF609 ZNF641 ZNF652 ZNF670 ZNF670-ZNF695 ZNF674 ZNF674-AS1 ZNF689 ZNF692 ZNF692-DT ZNF696 ZNF7 ZNF705A ZNF709 ZNF710 ZNF740 ZNF771 ZNF772 ZNF784
ZNF813 ZNF821 ZNF839 ZNF843 ZNF852 ZNF878 ZNF891 ZNF93 ZNG1E ZNRF1 ZNRF2 ZP1 ZPR1 ZSCAN12 ZSCAN21 ZSCAN26 ZSCAN30 ZSCAN31 ZSCAN9 ZWILCH ZXDC ZZZ3
